# Cyclin-dependent Protein Kinase Holoenzyme Complex (GO:0000307)

Organism: Homo sapiens
Source: Enrichr library GO Cellular Component 2026
Set type: genes annotated to a Gene Ontology cellular component
Resource: http://www.geneontology.org/

Genes (42):
CDK14, CDK5, CCND1, CDK18, CKS1B, CCNI2, CCNE2, CNPPD1, CCND2, CCNP, CCND3, CCNA2, CCNL2, CCNJ, CCNI, CDK11A, CDK6, CCNG1, CCNB2, CKS2, CCNB3, CCNO, CDK3, CDK11B, CDK9,
CDK2, CDK12, CDK16, CCNG2, CDKN1A, CDK17, CCNJL, CCNL1, CDK13, CDK1, CCNB1, CCNF, CCNA1, CDK15, CCNK, CCNE1, CDK4
